hindlimb digit 3 metatarsal
Mus musculus, Alliance of Genome Resources curated wild-type expression

Identifier: EMAPA:19127
Parent terms: is a metatarsal bone; part of hindlimb digit 3
Aspect: anatomical structure

Genes expressed here (120):
- Col15a1 (collagen, type XV, alpha 1): (TS23, RNA in situ) PMID:21267068
- P4ha3 (procollagen-proline, 2-oxoglutarate 4-dioxygenase (proline 4-hydroxylase), alpha polypeptide III): (TS23, RNA in situ) PMID:21267068
- Crygd (crystallin, gamma D): (TS23, RNA in situ) PMID:21267068
- Scx (scleraxis scleraxis bHLH transcription factor): (TS23, RNA in situ) PMID:21267068
- Rab11fip4 (RAB11 family interacting protein 4 (class II)): (TS23, RNA in situ) PMID:21267068
- Zim1 (zinc finger, imprinted 1): (TS23, RNA in situ) PMID:21267068
- Acot6 (acyl-CoA thioesterase 6): (TS23, RNA in situ) PMID:21267068
- Fry (FRY microtubule binding protein): (TS23, RNA in situ) PMID:21267068
- Pcdh11x (protocadherin 11 X-linked): (TS23, RNA in situ) PMID:21267068
- Smoc1 (SPARC related modular calcium binding 1): (TS23, RNA in situ) PMID:21267068
- Wwp2 (WW domain containing E3 ubiquitin protein ligase 2): (TS23, RNA in situ) PMID:21267068
- Matn3 (matrilin 3): (TS23, RNA in situ) PMID:21267068
- Serpine2 (serine (or cysteine) peptidase inhibitor, clade E, member 2): (TS23, RNA in situ) PMID:21267068
- Slc26a2 (solute carrier family 26 (sulfate transporter), member 2): (TS23, RNA in situ) PMID:21267068
- Fgfrl1 (fibroblast growth factor receptor-like 1): (TS23, RNA in situ) PMID:21267068
- Pamr1 (peptidase domain containing associated with muscle regeneration 1): (TS23, RNA in situ) PMID:21267068
- Fibin (fin bud initiation factor homolog (zebrafish)): (TS23, RNA in situ) PMID:21267068
- Tox (thymocyte selection-associated high mobility group box): (TS23, RNA in situ) PMID:21267068
- Mir300 (microRNA 300): (TS23, RNA in situ) PMID:21267068
- Scrg1 (scrapie responsive gene 1): (TS23, RNA in situ) PMID:21267068
- Wnk4 (WNK lysine deficient protein kinase 4): (TS23, RNA in situ) PMID:21267068
- Zfhx3 (zinc finger homeobox 3): (TS23, RNA in situ) PMID:21267068
- Hoxd13 (homeobox D13): (TS23, RNA in situ) PMID:21267068
- Pebp4 (phosphatidylethanolamine binding protein 4): (TS23, RNA in situ) PMID:21267068
- Flnb (filamin, beta): (TS23, RNA in situ) PMID:21267068
- Chst15 (carbohydrate sulfotransferase 15): (TS23, RNA in situ) PMID:21267068
- Loxl3 (lysyl oxidase-like 3): (TS23, RNA in situ) PMID:21267068
- Hip1r (huntingtin interacting protein 1 related): (TS23, RNA in situ) PMID:21267068
- Mettl22 (methyltransferase 22, Kin17 lysine): (TS23, RNA in situ) PMID:21267068
- Epha7 (Eph receptor A7): (TS23, RNA in situ) PMID:21267068
- Hmga2 (high mobility group AT-hook 2): (TS23, RNA in situ) PMID:21267068
- Erg (ETS transcription factor): (TS23, RNA in situ) PMID:21267068
- Plcg2 (phospholipase C, gamma 2): (TS23, RNA in situ) PMID:21267068
- Scn5a (sodium channel, voltage-gated, type V, alpha): (TS23, RNA in situ) PMID:21267068
- Cthrc1 (collagen triple helix repeat containing 1): (TS23, RNA in situ) PMID:21267068
- Eme1 (essential meiotic structure-specific endonuclease 1): (TS23, RNA in situ) PMID:21267068
- Plcd1 (phospholipase C, delta 1): (TS23, RNA in situ) PMID:21267068
- Nr2f2 (nuclear receptor subfamily 2, group F, member 2): (TS23, RNA in situ) PMID:21267068
- Col27a1 (collagen, type XXVII, alpha 1): (TS23, RNA in situ) PMID:21267068
- Klf2 (Kruppel-like transcription factor 2 (lung)): (TS23, RNA in situ) PMID:21267068
- Irx1 (Iroquois homeobox 1): (TS23, RNA in situ) PMID:21267068
- Foxc2 (forkhead box C2): (TS23, RNA in situ) PMID:21267068
- Gdf10 (growth differentiation factor 10): (TS23, RNA in situ) PMID:21267068
- Mir501 (microRNA 501): (TS23, RNA in situ) PMID:21267068
- Abtb2 (ankyrin repeat and BTB domain containing 2): (TS23, RNA in situ) PMID:21267068
- Robo1 (roundabout guidance receptor 1): (TS23, RNA in situ) PMID:21267068
- Hs3st1 (heparan sulfate (glucosamine) 3-O-sulfotransferase 1): (TS23, RNA in situ) PMID:21267068
- Col9a1 (collagen, type IX, alpha 1): (TS23, RNA in situ) PMID:21267068
- Ihh (Indian hedgehog): (TS23, RNA in situ) PMID:21267068
- 2310057M21Rik (RIKEN cDNA 2310057M21 gene): (TS23, RNA in situ) PMID:21267068
- Thsd4 (thrombospondin, type I, domain containing 4): (TS23, RNA in situ) PMID:21267068
- Zc3h7a (zinc finger CCCH type containing 7 A): (TS23, RNA in situ) PMID:21267068
- Mn1 (Mn1 proto-oncogene, transcriptional regulator): (TS23, RNA in situ) PMID:21267068
- Sox8 (SRY (sex determining region Y)-box 8): (TS23, RNA in situ) PMID:21267068
- Por (cytochrome p450 oxidoreductase): (TS23, RNA in situ) PMID:21267068
- Runx2 (runt related transcription factor 2): (TS23, RNA in situ) PMID:21267068
- Ncmap (noncompact myelin associated protein): (TS23, RNA in situ) PMID:21267068
- Caly (calcyon neuron-specific vesicular protein): (TS23, RNA in situ) PMID:21267068
- Rarg (retinoic acid receptor, gamma): (TS23, RNA in situ) PMID:21267068
- Mir140 (microRNA 140): (TS23, RNA in situ) PMID:21267068
- Htra1 (HtrA serine peptidase 1): (TS23, RNA in situ) PMID:21267068
- Fzd9 (frizzled class receptor 9): (TS23, RNA in situ) PMID:21267068
- Runx3 (runt related transcription factor 3): (TS23, RNA in situ) PMID:21267068
- H2-T22 (histocompatibility 2, T region locus 22): (TS23, RNA in situ) PMID:21267068
- Mef2c (myocyte enhancer factor 2C): (TS23, RNA in situ) PMID:21267068
- Fat3 (FAT atypical cadherin 3): (TS23, RNA in situ) PMID:21267068
- Mllt3 (myeloid/lymphoid or mixed-lineage leukemia; translocated to, 3): (TS23, RNA in situ) PMID:21267068
- Mir499 (microRNA 499): (TS23, RNA in situ) PMID:21267068
- Zfp469 (zinc finger protein 469): (TS23, RNA in situ) PMID:21267068
- Ccn2 (cellular communication network factor 2): (TS23, RNA in situ) PMID:21267068
- Ss18l2 (SS18, nBAF chromatin remodeling complex subunit like 2): (TS23, RNA in situ) PMID:21267068
- Cpm (carboxypeptidase M): (TS23, RNA in situ) PMID:21267068
- Mir292 (microRNA 292): (TS23, RNA in situ) PMID:21267068
- Foxp1 (forkhead box P1): (TS23, RNA in situ) PMID:21267068
- Tex48 (testis expressed 48): (TS23, RNA in situ) PMID:21267068
- Fam91a1 (family with sequence similarity 91, member A1): (TS23, RNA in situ) PMID:21267068
- Extl1 (exostosin-like glycosyltransferase 1): (TS23, RNA in situ) PMID:21267068
- Stard3nl (STARD3 N-terminal like): (TS23, RNA in situ) PMID:21267068
- Sorbs2 (sorbin and SH3 domain containing 2): (TS23, RNA in situ) PMID:21267068
- Gale (galactose-4-epimerase, UDP): (TS23, RNA in situ) PMID:21267068
- Trpv4 (transient receptor potential cation channel, subfamily V, member 4): (TS23, RNA in situ) PMID:21267068
- Thbd (thrombomodulin): (TS23, RNA in situ) PMID:21267068
- Foxp2 (forkhead box P2): (TS23, RNA in situ) PMID:21267068
- Irx2 (Iroquois homeobox 2): (TS23, RNA in situ) PMID:21267068
- Mycl (Mycl proto-oncogene, bHLH transcription factor): (TS23, RNA in situ) PMID:21267068
- Gstt3 (glutathione S-transferase, theta 3): (TS23, RNA in situ) PMID:21267068
- Lpar4 (lysophosphatidic acid receptor 4): (TS23, RNA in situ) PMID:21267068
- Mtss2 (MTSS I-BAR domain containing 2): (TS23, RNA in situ) PMID:21267068
- Tgfbi (transforming growth factor, beta induced): (TS23, RNA in situ) PMID:21267068
- Cebpz (CCAAT/enhancer binding protein zeta): (TS23, RNA in situ) PMID:21267068
- Mir700 (microRNA 700): (TS23, RNA in situ) PMID:21267068
- Ndufb11b (NADH:ubiquinone oxidoreductase subunit B11B): (TS23, RNA in situ) PMID:21267068
- Col19a1 (collagen, type XIX, alpha 1): (TS23, RNA in situ) PMID:21267068
- Jun (Jun proto-oncogene, AP-1 transcription factor subunit): (TS23, RNA in situ) PMID:21267068
- Adam32 (a disintegrin and metallopeptidase domain 32): (TS23, RNA in situ) PMID:21267068
- Hs6st2 (heparan sulfate 6-O-sulfotransferase 2): (TS23, RNA in situ) PMID:21267068
- Zscan26 (zinc finger and SCAN domain containing 26): (TS23, RNA in situ) PMID:21267068
- Grin3a (glutamate receptor ionotropic, NMDA3A): (TS23, RNA in situ) PMID:21267068
- Haus4 (HAUS augmin-like complex, subunit 4): (TS23, RNA in situ) PMID:21267068
- Hs3st3a1 (heparan sulfate (glucosamine) 3-O-sulfotransferase 3A1): (TS23, RNA in situ) PMID:21267068
- Tcam1 (testicular cell adhesion molecule 1): (TS23, RNA in situ) PMID:21267068
- Nans (N-acetylneuraminic acid synthase (sialic acid synthase)): (TS23, RNA in situ) PMID:21267068
- Stat3 (signal transducer and activator of transcription 3): (TS23, RNA in situ) PMID:21267068
- Hes1 (hes family bHLH transcription factor 1): (TS23, RNA in situ) PMID:21267068
- Fmod (fibromodulin): (TS23, RNA in situ) PMID:21267068
- Slc35e3 (solute carrier family 35, member E3): (TS23, RNA in situ) PMID:21267068
- Plekhb1 (pleckstrin homology domain containing B1): (TS23, RNA in situ) PMID:21267068
- Cytl1 (cytokine-like 1): (TS23, RNA in situ) PMID:21267068
- Fkbp9 (FK506 binding protein 9): (TS23, RNA in situ) PMID:21267068
- Mir434 (microRNA 434): (TS23, RNA in situ) PMID:21267068
- Klk7 (kallikrein related-peptidase 7 (chymotryptic, stratum corneum)): (TS23, RNA in situ) PMID:21267068
- Chad (chondroadherin): (TS23, RNA in situ) PMID:21267068
- Bmp3 (bone morphogenetic protein 3): (TS23, RNA in situ) PMID:21267068
- Cldn11 (claudin 11): (TS23, RNA in situ) PMID:21267068
- Runx1 (runt related transcription factor 1): (TS23, RNA in situ) PMID:21267068
- Olfml2b (olfactomedin-like 2B): (TS23, RNA in situ) PMID:21267068
- Mir671 (microRNA 671): (TS23, RNA in situ) PMID:21267068
- Gli1 (GLI-Kruppel family member GLI1): (TS23, RNA in situ) PMID:21267068
- Unc5a (unc-5 netrin receptor A): (TS23, RNA in situ) PMID:21267068
- Sdc4 (syndecan 4): (TS23, RNA in situ) PMID:21267068
